Gene set: PMC11048596__F5
Species: Homo sapiens
Database: Harmonizome dataset PFOCR Pathway Figure Associations 2024
Description: Significant Genes Associated with Mortality and Disease Progression in Grade II and III Glioma (Pathway Figure Optical Character Recognition, )
Study: PMC11048596
Link: https://pfocr.wikipathways.org/figures/PMC11048596__F5.html
Set type: pathway
Association: protein-pathway associations extracted from figures in published literature
Measurement: association by literature curation

Genes (17):
RPL18A, BMP2, MAFF, C6, E2F2, CTBP2, RPS12, FSTL1, RPL19, SLC2A3, ID4, RPSA, DKK3, TNFRSF1A, MDM2, FRAT1, DDB2
